Organism: Homo sapiens
Source: Harmonizome dataset InterPro Predicted Protein Domain Annotations
Set type: protein domain
Association: protein-protein domain associations by sequence similarity to domain signatures
Measurement: association by computational motif search

Genes (8):
SMAD3, SMAD9, SMAD4, SMAD7, SMAD5, SMAD6, SMAD2, SMAD1

Gene list: Dwarfin
Link: https://www.ebi.ac.uk/interpro/entry/IPR013790
